Gene list: GLIS1
Species: Homo sapiens
Database: Harmonizome dataset JASPAR Predicted Human Transcription Factor Targets 2025
Link: https://ncbi.nlm.nih.gov/gene/148979
Set type: transcription factor
Association: target gene-transcription factor associations predicted using known transcription factor binding site motifs
Measurement: association by computational motif search

Genes (2500):
ZBED1, DHRSX, TUBGCP2, CT45A8, SUN1, KRTAP5-11, SEMA6B, RNASET2, SLC39A13-AS1, TNIP2, H3C7, ASMT, GTPBP6, H3C13, SPG7, ANKRD11, AFAP1, CXXC1, H4C15, SLC25A23, POC1B-GALNT4, PPP3CA, CT45A7, FARP2, RALA,
LMNB2, TMEM161A, MYO18A, GGACT, KCNH8, RPL15, DKK3, AANAT, RNF212, CT45A10, PMEPA1, TMEM256, L1CAM, PTPRN2, CLEC14A, EGFL7, FST, MYL9, NLGN2, TOM1L2, HACL2, DNMT1, ELF2, STX2, ELL,
KDELR2, PITPNM3, FOSL1, RNPC3, DPEP3, ZNF367, SLC2A6, ZFR2, HMGCL, UCKL1, NAPB, MC5R, MUC5B, LRRC4B, NTAN1, TDRP, SYN3, LONP1, NUCKS1, GSPT1, FEM1C, NRG3, PYCR2, ZFPM1, GGPS1,
AGPAT3, JAK1, USP48, BLCAP, FOXL3, TFE3, S1PR2, STKLD1, RNASEH1, CDK17, LRFN1, ABO, NNAT, SDC3, MEX3D, DMTN, MELTF, SH3BP2, NFATC1, NPIPA2, PTGES, DRC3, SUMO2, VEZF1, TNNI3,
DHX15, SLIT3, GALNS, BRME1, SLC22A16, UBE2O, LYNX1, SRSF1, ARL17B, CD24, SH2D3A, ZBTB22, SNAPC4, LTBP3, ACADVL, MED16, SHANK1, TCF3, PLXNB2, MAFG, POC1B, UTF1, BCL11B, USP32, NRXN2,
CEP72, TP53BP2, CATSPER1, TNNI2, MYCBP2, MROH6, NDUFA11, GINS4, RNF149, CPSF1, MYL6, LOC102724428, RHOBTB1, SLC75A1, PRSS50, NAPSA, BEND7, DERL1, RPS2, LCN10, PRDM10, CELSR3, CACNA1S, SELENON, SMIM44,
SSTR5, MAP3K9, NOTCH2NLB, PNMA6F, CIAO3, GABRE, PSKH1, SPATA2L, SCML2, PKMYT1, DOK7, PPIL6, DIRAS1, TRIM17, ADAM33, KHSRP, TMEM210, CRYGN, CIZ1, TRMT61A, LGI2, KRTAP5-1, CPAMD8, CERS1, ZNF784,
AGPAT2, MMP24OS, CRTAC1, ANHX, DPP9, ZNF860, DYRK1B, ZBTB12, ARHGAP32, ANKRD60, C1QTNF12, LGALS7B, WDR86, ATP8B3, OXTR, AIRE, GPRIN1, SEMA5A, TMEM129, RNF39, PROC, RGL2, ZBTB7A, BAIAP3, MAT2A,
CLCF1, PDLIM1, DDX19B, AARS1, MRGBP, MAP3K5, NKX2-4, CD151, LCNL1, ZNF395, ADD2, CTDSPL, RGL4, TMCC1, PRKAR1B, CARM1, KANK3, COLEC12, MYCBPAP, DNLZ, HOXC10, FLNA, SURF4, ZNF329, SH3PXD2B,
TMUB1, NKX3-2, ISYNA1, AMH, CARMIL2, LYNX1-SLURP2, FBXL3, SNAI1, MAPK11, ZNF500, CRHR2, SLC12A7, DGCR2, CTAG2, RASGRP2, DOCK7, MSRB1, DAND5, PSME4, TMPRSS6, ELOVL1, DPYS, GIT1, EFNA2, IFITM5,
ZNF200, P3H1, SLC25A6, TCEA2, DUSP8, IGF2R, POLR2J3, RNF216, PFN3, CCDC169-SOHLH2, MMACHC, CTSZ, CDON, S100A1, TNFRSF4, AK8, MMRN2, NRAS, ARL3, SFXN2, NBPF10, HOMER3, PATZ1, PNCK, SLC6A3,
NKX6-2, PAWR, SLC6A9, MYO5A, OTUD4, GREP1, NOSIP, GPT, NLRP2B, QKI, SACK1F, SLC35D4, ZNF16, MPP3, TMEM200B, GLP1R, ARSJ, KRT79, ZNF337, TMEM114, UBE2W, SS18L1, KNDC1, MUC6, ATP5PD,
DCAF1, MAF1, ERO1B, IDUA, ASAP3, NDUFB3, HYCC2, MTCL2, WIZ, KRTAP5-7, PIEZO1, ELOB, ANKRD44, RFPL3, GFI1, LRIG1, SPESP1-NOX5, HID1, PPA2, CCM2, SLC26A5, PXDN, SHC2, JMJD6, SLC25A2,
WASL, SCN1B, MOXD1, ZC3HAV1L, ASTN2, U2AF1L4, SSH1, KIF20B, LEP, RALGPS2, CYB561, SLC25A22, PTRH1, TMEM271, KRT17, QSOX2, MAN1A1, GPRC5B, GADD45B, TCAF2, LRIG3, HGS, HOXD1, RCAN1, DNMT3A,
ZBTB18, LMBR1L, KRT14, SLC43A2, PPA1, MARCHF4, SMIM7, DAGLB, PURG, WRN, ANOS1, NEK4, ECSCR, KLHL21, MTNR1A, CSTB, LFNG, RP9, BBS9, CCDC57, FIGNL2, OBI1, CYP4F2, PLCH1, PANK3,
NLRP3, GRIPAP1, TMEM18, TINCR, PRICKLE1, LRRC32, TGIF2-RAB5IF, BCOR, CRPPA, DENND1B, DUOX1, BICD2, ST20-MTHFS, ZNF428, GSAP, KIF3C, ARRDC1, EZR, YWHAE, MMP17, GRINA, NINJ1, GPER1, LY75-CD302, TMEM38A,
OPN1MW3, PITPNM2, CARD19, WTIP, HBEGF, KLF14, HYOU1, SLC9A7, COL23A1, KCNH3, EEF1A2, CACNB4, ZNF562, CC2D1A, TMEM263, SLC48A1, TSPY10, STX1A, PPM1K, NUDT16, PACSIN2, PABPC4, SHISA8, ZNF628, SCO2,
CHKB, PGF, KCND2, SLC9A3, RIBC2, SMC1B, TMBIM6, SNRPA1, SHANK2, HELZ2, PRDM15, CDH9, OSBPL1A, BEGAIN, SLC12A4, EHMT1, KCNJ11, USP51, GYPE, PADI2, RCC2, NUP50, PPP2R5A, OLFM2, SFMBT1,
AJAP1, TTC9B, KCNK17, COXFA4L2, PDGFC, IRF6, SRD5A1, NSUN2, CYP27C1, NRBP2, UBL4A, PRPH2, AFAP1L2, SF3B3, COG4, NPPC, DNAAF3, MN1, P3H4, RNF208, STX16, ZNF630, PPP1R3G, ARID4B, LONRF1,
CHTF8, DERPC, SLC66A2, NTN3, STARD13, TIMM13, IGDCC4, SLC35G3, STX6, SERP2, VPS37B, A1BG, SLC16A5, STRBP, ARL16, LILRA6, UBE2S, C1QTNF8, METRN, PEMT, CTNNAL1, TMEM182, SLC67A2, OTOP2, PLSCR4,
ZNF644, SLC6A20, CDKN2D, PDF, MEN1, ANP32E, TTLL11, SHANK3, SBNO1, CHCHD10, MMP11, ZNF768, TLX2, SP5, STK10, RIPK2, DSC3, RTL10, SPI1, XPO6, UPF2, SAMD4B, GMFG, CFDP1, APCDD1,
STK39, AKT2, ASB7, FGF14, BACE2, TONSL, REPS1, FAM9A, MED26, KREMEN2, MPDU1, SCGB3A1, PPP2R3B, ZFP36L2, TGFBRAP1, DVL1, C1QTNF5, TPPP, FZD10, MRPL30, NECTIN4, TOE1, XPO1, AURKAIP1, NELFA,
RFK, APOC2, GPR132, USP12, CAV3, S100A9, ENTHD1, ARFRP1, MALL, GALE, ADGRL1, SETD5, LINS1, PYDC1, PHF12, RAB25, TANK, RBM14-RBM4, CHMP4B, VWA1, NACC2, AGTPBP1, TMEM52, TRAP1, COX7A1,
CAB39L, LRRC8E, PGBD4, LDLR, TLE4, INTS1, TNF, ERCC2, TEAD3, ZSCAN18, TRA2A, CORIN, PLA2G2C, COPB1, ZNF709, TMBIM1, DAGLA, CYP26C1, CCDC163, DAPK3, KRT71, FADS6, PKP3, HMGCS1, ZNF823,
LRRC3C, ZC3H3, UFSP1, CRY1, TMEM80, SPPL3, SYT2, PTPRS, CRYBG2, ASPHD1, CFAP73, TMEM147, SORCS3, CHST8, CCDC92B, ATP6V1E2, GRID1, ZCCHC24, CT45A5, TIPE1, LHB, ZNF83, CCNL2, SPEGNB, RAPGEF2,
CPNE7, SYT10, NXN, CYS1, ZNRF3, TMEM175, GAK, ZMYND8, HACD2, SETX, MSANTD3-TMEFF1, TPTE2, SOX30, SPNS1, POLR1A, ABHD15, ANKRD33, SSH3, ZNF438, SLC26A1, PARD6G, CIC, ZBTB39, HDAC5, MYOCD,
GOLGA3, KCNQ2, SPRYD3, TFCP2L1, GALP, ZDHHC20, ATP6V0D1, BMP2, ACSF2, KRTAP12-3, MAG, TEX15, PTGER1, STAT3, IL16, C1QTNF6, CHCT1, RNF24, ASTL, UBALD2, UNC13A, SLAIN2, CPXM1, OR10S1, CCT6B,
HTR1D, NDUFB10, BMP2K, ABHD1, PLIN3, NUDT1, MRM2, ARHGAP12, PLAG1, EIF5, STUB1, SCARF2, MYBPC3, MYD88, DIPK1B, FAM13C, TTBK2, GJB2, NETO1, UROS, BCCIP, SHARPIN, LIME1, ATXN2L, SMPD2,
LRRC24, ASAP1, RSU1, ABCB10, ALG10B, USF3, IRF3, MAPK3, TMEM87B, CYP2A7, TUG1, MORC2, CDC50A, STAG2, CTDSP2, BRD9, TRIP13, AGMAT, HELZ, ALKBH6, POLR2J2, SYT6, AQP5, DIPK2A, CETP,
CDH22, RAB40C, UBE2N, SDC1, NANOS2, KRI1, AKIP1, DENND2B, ARMCX6, CHRAC1, ESPN, RAB6B, AHDC1, DRD2, MADCAM1, ADAM11, SCX, NKX2-3, TWF2, TBC1D10A, NT5C3A, RAPH1, LPCAT3, H2BC4, OPA3,
SPRR1A, CFAP20, ZNF511-PRAP1, ATP8A2, ZNF385A, CDCA8, AIRIM, ADCY2, DUSP5, ASIC4, CFAP99, MAP2K2, SLC12A8, TKFC, ADAR, MKNK2, PGGHG, GDPD5, MIER2, MEIS3, FOXP4, GMPPA, AKAP8, GPRIN2, JMJD8,
ASIC3, SNED1, CTU2, ITIH3, TBC1D24, SKI, TRA2B, GANAB, CLDN9, SLC41A1, SMCP, MTDH, NR3C2, MTCH1, CTTNBP2, PLPPR3, TRIM47, HELQ, PSMG2, DNMT3L, SYNC, PRRT1, SIRT7, RCOR1, ACSS1,
SLC7A3, CCDC102A, ADCY6, AGBL4, CTSH, IMMP2L, TCIRG1, ZNF787, CARD10, MAP3K12, DHX36, H2AZ1, TAMALIN, DENND5A, AHNAK2, CHST6, ALDH3B1, PAXIP1, PDE1B, APP, TCF7L2, FBXO36, PBRM1, TIMM8A, KIAA0753,
TXNDC17, MOGAT1, ERCC6, SIN3A, RNF103-CHMP3, FAM171A1, ZNF764, THOC7, YME1L1, ITSN2, CAPN5, SLC35B2, SRPX, ALKAL2, ETF1, CALHM2, KLHL26, MPC1, KCNMB4, FKBP8, PHF3, ATL3, PRR5-ARHGAP8, RNF227, MAD2L2,
MAP7D2, SLC25A29, OTOP3, BCAN, SCYL3, TSNAXIP1, RANBP10, LLGL2, HCRT, OTUD7A, GRPEL1, ALKBH5, FIZ1, LTA, FNDC5, SHROOM4, RPL8, POLR2L, TSPAN2, ADGRB1, ARPC5L, RPL35, UNC93B1, EPHX2, ARHGAP39,
RARS2, ORC3, ADAM12, DRAM1, ANXA7, LRWD1, SEMA7A, MED4, ZFP57, NDUFAB1, EFS, MSI1, TEX10, RHOC, NUP210, CRACR2B, POMGNT2, DEXI, CD74, H1-0, LMO1, CYFIP1, CATSPERD, VPS28, COX6A2,
C3, ZNF609, KLHDC8B, CTAG1B, DUSP12, EPOR, TMEM220, RRS1, NTN5, ELFN1, GATD1, FAM90A15, FAM90A20, FAM90A5, FAM90A13, FAM90A14, FAM90A3, CREBBP, POU2F2, SPSB3, NIPSNAP1, POLK, ABCD1, NEIL2, ACTR3C,
ARL4C, TELO2, FA2H, SLITRK4, CHSY1, STAU2, DMXL2, SUPT20H, CABP1, FKBP10, RUFY2, SESN2, NPY4R2, CLIC3, PACSIN1, CMTM2, DLL3, MSANTD4, ADAMTS4, ISY1-RAB43, GDNF, ZDHHC11B, MORC3, TOP2B, ACYP2,
EVI5L, PLEC, KRT78, SQLE, B3GALNT1, SH3RF3, HSP90AA1, RRBP1, NCOA2, ADCY8, HSD17B4, UBE2Q1, PRSS57, LARP4, LAMC1, FLII, BCL3, PHF23, WEE1, FBXL14, KAT2A, PTGES2, GPC4, JSRP1, HSPG2,
HIP1, PIGP, TMEM121B, TJP2, FADS2, MUL1, SLC25A15, PPAN-P2RY11, CUX1, LPAR2, TRMT2A, SHFL, TMEM187, CCDC134, BEX2, DLGAP2, CSNK1D, CKB, IER2, STX10, SBF1, SAMD4A, PLA2R1, ATP2B1, TPRN,
RORA, NOP56, COASY, ULK3, ZNF256, NUDT18, SDHC, ITPR1, YBEY, ATP5PF, SYT7, MRPS16, SRSF4, BLTP3B, ZDHHC9, PUDP, MEGF11, SLC34A3, TFR2, FBN1, SFTPA2, ANP32A, HYAL3, NAA80, PIM2,
KLK15, REEP5, PNMA6E, ANKHD1, GPSM1, PCSK7, NTF3, SLC7A1, GFY, PTH2, TMEM218, TMEM132B, MCM7, RFTN1, NRP1, CLSTN1, PITPNA, PPTC7, TRIM11, CSMD1, DIP2C, ANTKMT, METTL24, FMNL3, TSPY2,
MTHFSD, BNIP2, SLC24A3, TTC9, CCDC9, CYP2A6, GLDC, RASGEF1C, LENG9, BAZ1A, MAFA, PUM3, FAM193A, TMEM115, GNB1L, DTNB, ARFGAP2, HAND2, EPOP, BAHD1, SAR1A, PLPPR2, NEDD8, NEDD8-MDP1, CDH17,
CIMAP1D, CDT1, ALAD, ATP5MC1, SLC6A4, ARVCF, GRB10, CPNE1, PSTPIP2, WDR24, INPP5A, DNAJC21, RAB22A, SORCS2, BAIAP2, GPR176, HOXC5, QRICH1, POU5F1, TTC7B, QDPR, MEF2D, VAMP1, DENND2C, UNC13D,
DCHS1, CAMSAP1, SMU1, FZD4, CD58, ALDH1A3, ARHGEF11, SIGIRR, HLA-DMA, HDAC9, RASEF, NEK5, CHORDC1, CNN3, ARFGEF1, NSUN5, SPNS2, UNC119, SUGP2, ARMC6, CLCN7, MRPS2, LMTK3, GAA, RGPD6,
GNPAT, FSAF1, MTRR, NPIPA3, PANX2, NONO, DEGS2, LILRA4, GUSB, SPHKAP, KCNQ4, TBXA2R, ZFP37, NRIP1, SEMA4G, CTCFL, TMEM26, MAP1LC3B, PDIA2, SLC12A5, TCEA3, TMED7-TICAM2, APCDD1L, FCHSD1, KCNC3,
EPB41L4A, ZNF32, USH1G, MCFD2, PWWP2A, SLC16A13, FXR2, GP9, GXYLT1, ANXA6, PHGDH, FXYD6-FXYD2, SMOX, ICOSLG, ATP5F1E, ANKS3, FRMD1, DNAAF8, CNKSR3, RAB3B, MARCHF1, EPHA8, ITPRIP, RAPSN, MPG,
SOX7, OXT, EFNB3, P4HB, RNF19B, KRTAP10-10, TMEM205, MMAB, BCORL1, NAT9, SLC38A12, ELL2, SURF1, SURF2, RTKN, TCF15, PRSS53, MIS12, CSNK1G1, CHRNB4, KCNH4, TH, DPCD, NSD3, SETDB2,
SIVA1, ID4, MEX3B, PWP1, S100A10, ARR3, PDCD1, PDZD4, STK16, GLB1L, TMDD1, WDFY3, MC1R, CGB8, CSF2, PIGQ, NHLRC4, TMIE, LRRTM1, RASA4, RASA4B, SFT2D1, PRMT6, TAS1R2, TPPP3,
CISD3, ACAP2, LYPD3, TM7SF3, TOP2A, NAP1L1, EML5, ERC2, DMRT1, RANBP3, PNPLA2, ATP5F1D, CROCC2, UBXN1, ZNF641, NUDT3, CLIP2, CIPC, DRC4, SLC7A6, SUV39H2, CSK, PRR20E, EMILIN3, LPAR1,
SOX18, ARK2C, ATXN1, PLA2G2F, PYCR3, IDH2, LRRC27, PIPOX, TTF2, ZNF57, CKM, CDK5R2, PPIE, RAD17, GABRD, ELOVL5, DECR2, ATOSB, BRSK2, GAS2L2, ECE1, ZNF852, EPHB3, GAST, NCOA5,
SPDYE10, REL, PET117, CLDND2, TTC28, MRC2, TLX3, STRN4, TMIGD2, TRABD2A, PSMA7, TRDMT1, TTC16, PLPP2, CDH24, TVP23C-CDRT4, FXYD7, RNASEH2C, ZCCHC14, PAM16, DCLK1, PRTN3, RSL24D1, MTOR, CCNE1,
CCDC8, WDFY1, AK6, TRAPPC9, TXNL4A, COL4A1, HSP90B1, PRKN, LY6H, TNFRSF10A, SLC30A1, GPR173, SIGLEC12, AMFR, BID, HS6ST1, FOXL1, UCP2, SLC6A12, RBM24, RBFOX2, EIF4G3, SRRM4, PLA2G4E, DUSP4,
PRDM12, EEF1AKMT2, CCDC186, ECHDC3, ITPR2, TPST1, FAM91A1, PFN1, FAM78B, NUMA1, PCOLCE2, SYNE3, THOC2, NID2, ZMYND10, SHOX2, DDX23, GMNN, AGPAT4, KRTAP11-1, COMP, LIF, RPL27A, NCKAP1, C2CD5,
MFSD12, ARF3, UCMA, RPS15A, FCGBP, TRIM56, RBX1, KLRD1, CRELD2, HCST, ZFYVE28, TNFRSF1A, RAB5B, ENOX2, ATP9B, MAPK9, DAB2IP, PANO1, RPS13, USP6NL, RBBP7, HOMER2, PFN4, RBM45, KCNQ3,
MTERF2, ZNF296, HES2, ZHX3, ASDURF, GARIN5B, HSFX1, SLF2, ZNF667, ETFDH, SAE1, RDH10, SLC6A16, ARGLU1, DGKQ, BPNT2, ATP13A2, GMPPB, FHIT, AK1, ATP11B, SCGB1C2, HSPA8, TXNDC5, USP49,
TCEA1, GOLGA6L4, PPP1CC, ITIH5, SCGB1D1, HNRNPH3, BNC1, PCBD1, SDCCAG8, TMEM253, PVALEF, PIGS, TMEM65, DBNDD1, ZC3H7B, HSPB9, SLC4A1, CDC42EP5, LRTOMT, LRRC51, GPR17, RSRC1, GNG7, RNF157, ZNF574,
DHX35, KRTAP10-11, CDC42BPG, AUNIP, SLBP, SMNDC1, ACADSB, IKZF5, STK25, LRRC42, GLCCI1, TMCO4, SFR1, MSL1, CLDN3, KCP, KIF3A, F2RL3, GLUL, MAFF, ABCB6, FLOT1, PSMA4, P2RX1, TUBB2A,
TLN2, ELAVL4, FKBP15, SLC31A1, ECI1, TOR2A, DNTT, PHYKPL, DCXR, SLC7A4, COL2A1, RCAN2, NDUFB7, HLTF, BTBD6, KYAT1, SLC27A6, RAN, INO80, ATP8B2, HSPA1L, CPZ, WFDC5, MAP4, COIL,
ANK3, GNB3, SMUG1, NEMP1, XYLT1, PPP5C, ENTPD6, DOCK9, AP5B1, GATA5, CDIP1, FOXC1, FAIM2, DUSP7, EIF2AK4, RPH3AL, BICDL2, TMTC1, CDC25C, PPP1R1A, PER1, LILRB4, RAVER1, AP1B1, TIRAP,
COL7A1, MUC1, DDAH2, RPL31, CBX2, ITGB2, SAMD11, FGF9, ESPL1, FUOM, LSM14A, CBX1, ZNF605, CHFR, FARSA, ACTL7B, FAIM, DAZ3, DAZ1, TMEM88, TRIM74, PTPRCAP, ANKRD18A, SMG1, POLGARF,
ZNF44, SAMD10, CELF3, SSR2, CA7, SGTB, DYNLL1, ADI1, SLC29A2, FBXO30, MLKL, NUP153, TMEM185B, FAM110C, FGF3, FAM90A26, UPK1A, DMRTA2, NFIL3, TRIM33, LRPPRC, COBL, SAP25, PGAM2, HNRNPUL1,
TTLL12, MANEAL, FYCO1, HNRNPA0, EMC7, HOXA13, ADM, ATP2B4, SCMH1, ABCG5, EGFLAM, AKR1B1, CPQ, TRAM1, KLRG2, SH3RF1, PPP1R2B, YEATS2, A2ML1, AK3, GALK1, ACAA2, TENT4A, CACNA2D3, CCND2,
NAP1L4, IL18BP, OTOF, CPSF7, SDHAF2, NGB, USF2, DNAJC14, INSYN1, DNAJC27, L2HGDH, DMAC2L, NBPF1, DPAGT1, ZNF442, CPT1B, ADAM19, MTUS1, ZNF570, MUC4, METRNL, KCND3, SDHA, CCDC127, GPR139,
SEPHS1, CBLN1, ZKSCAN7, MACO1, CATSPERZ, TBX5, LENEP, ZNF274, PRELID1, RAB24, THBS3, MPZ, KMT2E, PCBP1, COL13A1, INSL3, PKD1, ADRA1D, MRTFA, PPP1R1B, LRRC61, MARVELD3, IRX3, CRAT, SERTAD3,
WNT10A, TWNK, RGS12, SLC5A5, ZNF568, MPO, EIF4EBP1, PLA2G12B, ALKBH4, PTGES3, HOXB2, SLC25A37, PTAR1, CYBA, PAQR9, DESI2, MSANTD2, KLK6, KIAA1549L, LRFN4, TEAD4, SLC22A23, ZNF496, KRT10, MAP4K5,
ABTB1, CRLF1, POLE2, CHADL, RSBN1, FKRP, BAG1, MFSD6L, RDH13, ZNF550, NOSTRIN, PRDM14, H2AZ2, CALR, SEPSECS, HACE1, CNPY1, FBXL8, TPBGL, EMP2, RNF8, GPR31, REXO4, MTRF1, KMT5B,
TRIM7, MTNR1B, H2AX, ADAM29, TIMP4, KLHL18, CRLS1, SEPTIN6, UNKL, CCDC93, ACOT11, SLC27A2, ASPG, SNAP29, MRGPRD, TSPAN32, PGBD5, ELMOD1, NPTX1, TBC1D31, ADAMTSL5, DUSP29, WASHC1, CDK20, GGNBP2,
SIGLEC5, PGAP3, CCKBR, B3GNT2, TTC19, ZSWIM7, ALPP, TBC1D3G, RENBP, FSD1L, NR2F6, GFPT1, VAV2, PIK3R6, SLC39A11, ARL8A, ZNF747, RGMA, TCERG1L, KIAA0513, NR1I3, CSDC2, KLF16, RELL1, CUX2,
PTGER2, PYGM, RPLP2, WNK3, WFIKKN1, ARL6IP1, FZD9, ADAMTS3, SH2B3, PXDC1, SLC71A2, FICD, SNX3, RBM15, NFE2L3, SLC12A9, DNAH17, PLTP, CFC1B, TSHZ3, PHKA2, COL25A1, S100A13, SYNGAP1, CTDP1,
MAP3K2, BIRC5, IMP4, VMA22, HECTD3, INHBB, FRRS1L, GRIK4, VPS35L, PHC3, ACAA1, AZIN2, CUL3, OMA1, EZH1, LRRC34, LRRIQ4, EPB41L2, CTXN1, PYGL, PACC1, AKAP5, IRS2, UBE2M, INSYN2A,
DCBLD2, ERO1A, NCAPH2, AKAP17A, RPUSD1, FBXW7, SCGB2A2, SMARCD2, HDAC10, DPM2, APOM, CDKN1C, DDX10, ABCF3, RIMBP3C, RIMBP3, SIGLEC7, TCFL5, ZNF517, COL5A3, ANP32B, SWAP70, PARP6, CHKA, DUS4L-BCAP29,
MTF2, ARHGAP40, RFPL2, PPP1R9B, GTF2F1, ENOX1, TERT, LY6E, CD300C, MRPS18C, EXOC6B, OGDHL, RHCE, ATAT1, AKR1B10, ZFAT, C1QL2, RBM6, LOXHD1, GPR161, XRCC1, GOLGA6D, GOLGA6B, TIMM22, SLC22A31,
TAL1, MANSC4, ZNF154, MEMO1, TRAPPC2L, PARP12, N4BP2, NADK2, ACTR10, EDC3, TMEM151A, DKK4, NUDT14, HHIP, SLC2A1, RALGDS, RMND5A, SGSM2, KIAA1671, LRFN2, ANXA5, EEA1, CTHRC1, MAPK8, RASGRF1,
FOXK2, POGZ, CYREN, GAS7, DMAP1, B4GALNT4, DNAJC5, ADAMTS8, NME3, PARP10, PALM3, TMEM35B, MTMR11, RXRA, CMIP, SRSF2, RANBP9, TMLHE, RIMS3, SLCO5A1, CDC14C, NT5C, AGO4, TEX22, FBXO47,
CLEC3A, PI4KA, SAXO3, ZNF146, FBXO6, AIFM3, MINDY4, GOLT1A, WDR20, TRPV4, APOBEC3B, TRAF3, SPRYD7, NPLOC4, DGKG, ANO4, HS3ST6, PSMB9, WEE2, DENND11, PTCHD3, OAZ1, PGP, KRT19, CLNS1A,
FGD5, PIGU, HTRA2, SIK3, APBA3, EPB41L4B, CTRB1, HOXC6, DUT-AS1, SYCE1, PTGIS, FSCN1, DCAF11, BAMBI, HEMK1, LMNTD2, FKBP9, POFUT2, GLRX, RGCC, PARVB, GADD45G, POGK, DHX37, SCAF1,
USP9X, ATP8B4, MBD4, CCDC178, SGTA, RNF166, TMSB4X, IL3, EPHB4, CEND1, PPP1R12A, BRD4, NACC1, MLXIPL, HILPDA, LAMA1, CNOT6L, TRMU, PLD3, STK24, ARPC4-TTLL3, MATN3, SSBP2, ARL5C, CEP295,
CAMK1D, MEAF6, HOXA10, HOXA10-HOXA9, FBLN5, TK1, AFMID, FAM90A17, FAM90A16, FAM90A9, FAM90A8, FAM90A18, LGALS12, CCNJL, ADM2, CLVS1, RSKR, LINGO3, ALG2, SEC61B, HCN1, CHD6, SLC2A10, NSMAF, CYP2W1,
LAD1, NBPF11, SEC31A, CBX3, EXOC3L1, HLA-DRB5, ZFP92, PDZK1IP1, RFFL, WDR45B, ERI3, LIN9, PRLH, KCNK9, GPR135, TMEM245, P2RY1, DHX30, NUDT8, TGFA, MICOS10, EFNA5, SGCB, CARD9, AQP7,
PTPN3, PALM2AKAP2, TOLLIP, SETD2, COX6B2, MXRA8, TEC, MEGF10, CXADR, DENND2D, MSL3, NR2E1, NYAP1, PIP4K2B, RBSN, VPS37A, ZCCHC4, PLA2G3, PRMT5, TMEM250, ANKRD36B, XKR6, AKIRIN1, ZMYM3, FAM168B,
MAPK12, CYP26A1, TMEM120A, IFITM10, IQSEC1, CERK, SCN5A, ETAA1, CEP95, PTX4, RRAGD, HNRNPR, POTEF, OR6J1, GPR78, FNBP1, HMX2, RAB40B, LITAFD, ICAM5, CCDC183, LRBA, ZNF420, TIFAB, GPC1,
FAM178B, RPS6KA3, FBXL16, TMED1, RNF187, TEX30, ADRB3, RAP1GAP, S100A6, PCID2, RNASE12, SEPTIN5, ZNF160, ACTL6A, FLRT1, PSMB8, PYM1, NIPBL, DIPK1C, PLK2, DGLUCY, NOP14, GRK4, TTLL9, DUSP15,
LMAN1, CBARP, CFL2, FAXDC2, MB21D2, TNNT3, CDK4, NFE2, COPZ1, ZNF557, MBD3L3, POMK, EHBP1, GRIN2C, PRKACB, NXPH4, FADD, QTGAL, CXCL14, DGCR6L, CD164L2, KDM5B, KRTCAP2, PYGB, PRKCE,
SH3BP4, TRANK1, SLC25A1, ZNF653, ADAMTSL2, CYTH1, NUAK2, CYBRD1, COX20, FAM246C, IRS1, DDIT4L, MYO1E, ZDHHC1, ABHD17A, MIIP, LLPH, TAFA5, CTNNBIP1, SSUH2, UBE2Q2, USP18, TMEM258, CENPT, PPFIA3,
PPP1R35, PPEF1, CHEK2, HTR6, RBM15B, JAG1, ARHGEF7, CDKN2A, RBM38, KATNAL1, SPSB1, POLE3, LCN8, RCVRN, FAM161B, FECH, TRIM46, FAM53A, GPR158, LTK, EIF4G2, YY1, ARPC1B, IL15RA, DGKE,
SNX17, EIF2B4, DYNC1LI2, IRF5, AKIRIN2, DMWD, ANKLE1, SNRPD2, PRAG1, ZNF670, PIP5K1C, ANKRD52, NACAD, MCIDAS, SBDS, GREB1, CEBPG, RNF122, H2AC11, KRTAP5-4, MANF, IFITM3, MB, UCP1, ODAD2,
RNF44, PARP3, STMN1, GMPR2, OPHN1, ATRNL1, NUPR2, DVL2, SMG5, TMEM79, OVOL2, CRIP2, KRTAP5-3, CSRP1, BAIAP2L1, PBX4, AP2S1, HNRNPA2B1, SLC22A12, NFE2L1, FXYD5, ADRA2B, CDK10, RASSF1, WDR44,
GPR20, LARP6, EIF3E, EMC2, ATP5MC3, CHRNA2, TEX2, MRPL38, ERGIC1, CHCHD7, CTU1, SLC5A7, CSNK1G2, ACVR2A, DLGAP4, NHERF2, OR1I1, TRIM8, F3, STAT5B, GLG1, PATE1, TANGO2, ANKRD13B, SPAM1,
ZNF846, TUBB2B, DLG1, ZSWIM4, ARHGEF3, PSMB10, MAX, TTC3, HLA-C, CRTC2, BNIP5, PYCR1, TSEN34, KL, AK7, STK33, MACROD1, UBR4, MEPE, UPP1, WFS1, BUB1B-PAK6, MYDGF, CBL, ARSD,
HSPA6, TMSB15C, ROGDI, UCN2, FZR1, ZGLP1, SNX33, RHBDD3, EWSR1, YES1, SF1, B4GALT1, GNAI2, SLC7A10, CDK9, PCYT1A, DOK2, TRIR, USP35, KCTD21, DGKD, GOLM1, ANKRD10, MAB21L1, TMEM232,
GPR4, CCDC73, COPRS, H6PD, FAM246B, ZBTB17, AGRN, ACTR6, NT5M, HAPSTR1, RAET1G, RBFOX3, ARID3A, PPP6R2, ZNF74, VCL, IL3RA, C2CD2, PMAIP1, ARRB2, COTL1, LHX9, ANXA8L1, AP4B1, PEG10,
SGCE, TSPYL6, NCS1, NOLC1, EPSTI1, RAB3D, GTPBP3, ANO8, YARS1, C2CD4B, SHISAL1, GNPDA1, ZNF469, COX8A, MRPL40, ASPH, NRROS, PIGX, CT45A1, CFAP57, RASGEF1B, WDR55, COA8, PRICKLE2, MUS81,
LETM1, DNAJA1, SSX4B, FOXF1, XYLB, RNF130, TRADD, MAGEC1, SYNGR1, BRD3, BRD3OS, ARHGAP35, MAMDC4, SUPT3H, CCDC142, DCBLD1, PRSS41, GATAD2A, BRD1, FAM89A, MYO1G, ACSL1, CSNK2A2, CDHR1, IFI6,
MYZAP, C8G, FBXW5, KCTD9, SLC7A6OS, PRMT7, SULT4A1, TACC3, ADA, SYF2, RAB8A, ASCL2, WDR4, NDUFV3, COL4A3, KMT2C, INTS12, MAP7, TRIP10, SUMO1, FAM237B, FAM53B, CANT1, CPT1A, CD99,
PRKCZ, NPR1, NINL, NAPRT, LIN54, AK5, DUX4, NHLRC1, CXCL1, AFDN, PTPRN, UNC79, BTBD7, SPPL2A, DTX3L, TBC1D20, SEMA4B, GKN1, HSF1, BOP1, KLF13, TMEM229A, VPREB1, OCA2, BRD2,
COL4A4, MUC3B, ACSL6, KDF1, BAG5, DUS1L, ADAMTS17, C1QL4, PDE6B, CYP3A7-CYP3A51P, ZNF697, NAT14, ATP6V1H, TBC1D9B, ELP5, NCOR2, FMR1NB, EPB42, EIF2S3, SHOX, ZNF490, NCAPH, ACTA2, FAM50B, THOC3,
USP25, FAM174C, KRT24, ACOT12, DERL2, RPL38, SYTL4, SLC16A3, RUVBL1, TLE2, CPEB3, MIDN, PFKFB4, FCN3, SLC7A5, GATA1, CSHL1, MPPED1, PCDHB16, RPL39, CGB3, MRI1, CDK5RAP2, FERMT1, PPIP5K1,
TLE3, TUBB8, GPS1, EMSY, ITM2C, HDDC3, UFC1, TEX261, TMEM132E, PLXNA1, NTSR1, PGA3, CRELD1, UNC119B, OCIAD2, TYROBP, MYNN, CLDN17, MCF2L2, ASCL5, TRIM50, FKBP6, KRT16, ACBD4, SLC47A2,
DDX18, GPD1, ITGAE, SNX30, OSBPL2, LANCL3, TULP1, CAPZA1, MARCHF5, CISD1, ZNF853, ZNF281, IRF7, TBL1Y, FIGNL1, UBALD1, ADAM9, TM2D2, GNG12, FOXJ3, SAPCD2, LPAR3, TUBGCP3, ENDOV, TTYH3
